Organism: Pseudomonas aeruginosa PAO1
Source: Gene Ontology annotations
Aspect: biological process
Evidence codes: IBA biological aspect of ancestor; IEA electronic annotation

Genes annotated directly (3):
- PA0361 (gamma-glutamyltranspeptidase): involved in, IEA
- ggt (gamma-glutamyltranspeptidase): involved in, IEA
- PA2915 (hypothetical protein): involved in, IEA; IBA

Genes annotated directly: involved in, IBA (7):
- maiA (maleylacetoacetate isomerase)
- PA0118 (hypothetical protein)
- PA0467 (hypothetical protein)
- PA0473
- PA2473
- PA3844 (hypothetical protein)
- PA4401

Further genes annotated to more specific terms (2):
gshA, gshB

GO term: glutathione metabolic process
The chemical reactions and pathways involving glutathione, the tripeptide glutamylcysteinylglycine, which acts as a coenzyme for some enzymes and as an antioxidant in the protection of sulfhydryl groups in enzymes and other proteins; it has a specific role in the reduction of hydrogen peroxide (H2O2) and oxidized ascorbate, and it participates in the gamma-glutamyl cycle.
Identifier: GO:0006749
Synonyms: glutathione metabolism
Parent terms: is a modified amino acid metabolic process; is a sulfur compound metabolic process
Child terms with annotated genes: glutathione biosynthetic process (2); glutathione catabolic process (2)
